Apolipoprotein L1 messenger RNA (APOL1 mRNA)
Therapeutic Target Database, clinical trial target

Gene: APOL1
Synonyms: Apolipoprotein L (mRNA); Apo-L (mRNA); ApoL (mRNA); Apolipoprotein L-I (mRNA); ApoL-I (mRNA)
Class: mRNA target
Function: May play a role in lipid exchange and transport throughout the body. May participate in reverse cholesterol transport from peripheral cells to the liver.

Drugs by highest clinical status
Phase 1: ION532
